Partial atrioventricular canal
Homo sapiens, DisGeNET, all sources

UMLS: C0344735
Class: Congenital Abnormality

Score 0.3 or more (4):
- GATA4 (GATA binding protein 4)
- GATA6 (GATA binding protein 6)
- NR2F2 (nuclear receptor subfamily 2 group F member 2)
- CRELD1 (CRELD disulfide isomerase 1)

Score 0.1 to 0.3 (4):
CCN1, NTF3, GJA1, TRAF7

Score below 0.1, mostly text-mined (1):
- ACVR1 (activin A receptor type 1)
